myoclonic dystonia 26
Homo sapiens, Alliance of Genome Resources disease annotations

A myoclonic dystonia characterized by onset of myoclonic jerks affecting the upper limbs, progressing to dystonia with predominant involvement of the craniocervical regions, and has material basis in autosomal dominant inheritance of heterozygous mutation in the KCTD17 gene on chromosome 22q12.

Identifier: DOID:0090036
Synonyms: DYT26
Parent terms: is a autosomal dominant disease; is a myoclonic dystonia
Evidence codes: IAGP association of genotype and phenotype

Associated genes (1):
- KCTD17 (potassium channel tetramerization domain containing 17): implicated, IAGP
